Organism: Homo sapiens
Source: Harmonizome dataset Klijn et al., Nat. Biotechnol., 2015 Cell Line Gene Expression Profiles
Set type: cell line
Association: gene-cell line associations by differential expression of gene across cell lines
Measurement: gene expression by RNA-seq

High expression (487):
SHBG, DHRS2, WNT9A, LOC93622, UBE2E3, DHX15, LOC100506411, LYPLA2, PCED1B, IFITM10, TIGD7, ATP8B3, ZNF815P, ZNF544, PRPF4, CSNK1D, LRRC56, METTL14, ZNF75A, PCGF3, CAB39, C1QTNF9B, KIAA0586, IFFO2, LOC100130547,
MAP3K9, RESF1, WFDC3, OCIAD2, SLC39A4, CTBP1-AS, ZNF221, CYSRT1, ZFP90, ZNF404, WDR45B, ZNF850, ZSCAN12P1, ZNF587B, ARHGEF19, RARG, DGCR6, ACP6, LOC100129917, UBE2O, NFXL1, TIGD1, GCGR, FTSJ3, ABCA11P,
G2E3, ZNF718, MSL3B, CD276, CRIP2, ATP5ME, LOC100379224, LOC727896, DRC10, SUPT16H, JRK, NKD2, RASA1, VEGFA, ZNF841, SAP25, SNAPC4, ACTG1, LTBP3, ERV3-1, TNFRSF10A, CTBP1, TACC3, MRFAP1L1, EXOSC2,
RNF224, ADGRA3, DVL1, ISG20L2, ST20-AS1, CDCA4, PCDHB13, ZNF114, DNM3, TUT1, ZNF578, UBAP1, DNAAF3, CRABP2, PARP16, ATG16L1, CCNB3, NELFA, PUM3, SRP68, ZNF200, FTCD, OTUB2, BLOC1S4, FER1L4,
LRRC69, NME7, SMC5, ZNF132, ZNF772, DDX42, IPO4, ZNF395, RPLP0P2, SLC16A3, PCDHB14, GCNT1, UBE3A, CCAR2, MAPK9, MRPS21, LMNA, LOC100288181, CCDC57, PGM2L1, STAG3, DNAH2, PACRGL, EPN2, MGME1,
NPC2, ZNF300, FUT8, CC2D2A, C2orf81, GAR1, GRIN1, AHDC1, SDCBP2-AS1, ARF2P, ST20, ZNF224, CEP131, MGA, ANKRD17, SH3BP2, MAPK15, PARD6G-AS1, PLEC, ZNF551, GANAB, CELSR1, ARLN, LINC00674, AFAP1-AS1,
KASH5, CHD2, ZNF141, ZNF814, TMSB4X, SNHG10, CEACAM19, RBM12B, IRS1, PROM2, SMC1B, GSTCD, HMGA1P8, PKM, ARRDC1-AS1, ZNF707, EPPK1, NTMT1, TMEM216, JAG1, NLRP1, MIR5047, NHERF2, ALYREF, LY6K,
XRN2, METTL3, GPR157, SHB, MAD2L1, JPT1, ZNF462, MTX3, MIR4709, SLC25A37, EVPL, GZF1, EHMT2, NIBAN2, CASP6, H3-5, DUSP12, C1orf220, TRMT13, UQCC2, ZNF876P, COG4, GPS1, PDE2A, HSD11B1L,
RBM12B-AS1, HSPA12B, SRD5A1, PGK1, ODF2L, DCAF13, KLHL8, TEAD2, ZNF592, FAM86C2P, SNORD18C, MIR943, CRIPAK, ZNF117, PSMA3-AS1, LRRC8A, SLTM, WDR33, EMC3-AS1, GAS6-AS1, FBXL13, PUF60, H2BC11, GPATCH4, FAM89B,
HMGA1, CFAP20DC, CKB, INF2, FASN, COPS2, RRS1, CKS1B, ZFP41, SLC5A4, B3GNT7, CIAO1, SNURF, ZNF616, IGSF9, ZNF165, POLR3F, SNRPN, DNLZ, EIF2B1, CTSC, ZNF7, YLPM1, SLC34A3, WDR73,
PPIEL, FBRSL1, RIF1, PLK4, NHS, XRCC3, DCAF4L1, MAP7D2, KLHL5, NPR3, NRP2, EGLN3, HECTD1, EHMT1, ADH5, CDC73, MORC2, HIF1A, TMEM65, ZNF432, WDHD1, MAEA, FOXRED2, LOC100128130, GTF2E2,
ZNF133, UBQLN4, DNAAF2, HLA-F-AS1, STX1A, CEP85, NGDN, EPHA2, MIR3064, YWHAZ, H3-3B, LSM6, FUT8-AS1, TNFAIP2, TOX4, SEMA4B, MKNK2, MLH3, CTBP1-DT, DPM2, CFL1, ACSBG2, SBNO1, NEDD8-MDP1, NOL11,
ENTPD3, TYW2, ZNF280C, LINC02210, TTC5, KLHL35, PRPF3, FAM86JP, GINS1, FUBP3, BOD1L1, TBC1D8, TAGLN2, RHPN1, CHD8, RBPJ, LAMA5, ZSCAN12, LINC00482, SRP14-DT, ZKSCAN8P1, RIDA, CCDC137, KLF10, NT5E,
ADAM8, PDIA3P1, XPO7, ENY2, CRHR1, SDAD1, TRMT112, SURF2, LOC100507599, LOC100132287, ILF2, CDH3, MCM4, SPAG4, FKBP3, GPC2, ENTPD6, SURF6, H2BC21, EID1, MPI, PPM1G, DSCC1, PIGG, PSMD5,
ZNF699, EXOSC4, ZNF283, ZNF827, SPATS2L, S100A5, PFKFB4, MTBP, CCDC171, NUP85, PRMT6, RPS6KB1, ETFRF1, ZFYVE19, ESF1, PGM2, TRMT5, KRAS, TMEM67, OTUD6B, CFP, SMAD3, BMP1, ZNF530, FOXP4,
SLC2A8, CCDC142, MEIOB, SP140, SF3B2, PRCC, PER2, TP53BP1, ARL4C, MROH6, EIF2B2, LOC100507053, CTHRC1, HTT, TONSL, PRMT5, SLC30A9, SFSWAP, TSGA10, TUBD1, CGNL1, TRAFD1, ACIN1, TMEM59L, TOP1,
TMEM25, PSMD12, IPPK, HIF1A-AS2, ALG10B, KHDC4, ZNF268, BZW1, ZNF638, DDX60, MT-TL2, ACP4, SNAPC5, NOP9, ADAM15, FGFRL1, ZC3H18, RBM15B, ZNF595, CIART, ZNF274, TNC, HNRNPA1, SOX4, ZNF284,
MRFAP1, SLC25A44, BRMS1L, UBA6, NEDD8, ANAPC4, STX18, LOC100506459, PAICS, LRBA, CFAP45, GOLM1, CYRIB, ATMIN, NPTN, DNTTIP1, FLJ23867, DYNC2H1, NAPB, REM2, ZFR2, FAM13A-AS1, STK35, HARS2, PCGF1,
INTU, LOC729737, NTN1, TANC2, NGEF, SMARCA5-AS1, ENO1, PTPRB, LAMC2, SART1, FAM86EP, SYCP2, LRP5L, ASB6, ANTXR2, GTF3C2-AS1, APBA1, FCRLB, MT-TS2, ZNF84, SP140L, KDM4D, PLEKHN1, MBOAT2, ZNF286A,
PHLDA1, AGRN, RAI1, FAM110A, CRIP1, ZNF326, PRECSIT, PIH1D1, EYS, ATXN7L3B, POTEF, KHDC1

Low expression (795):
TXNL1, NIT2, DYRK4, BLMH, SLC35G1, KCNC4, ATG13, SIMC1, UQCRC2, PIAS2, GFOD1, LOC202181, PSTPIP1, NSMCE3, SEC23IP, PNLDC1, PMS2P4, BMAL2, ZNF641, LOC100653247, MARCHF2, DUSP22, IFNAR2, GNAZ, ARV1,
CCSAP, STK4, TGFBR3L, ZNF219, COPB1, IL10RB-DT, LDLRAD3, ATP7B, NATD1, TMLHE, ZBED3, NCK2, FHIP2A, GRK3, NIPA1, CACNB3, CLTCL1, TRAF6, PCGF5, CDON, LOC389831, VPS8, FGF18, LINC00294, BORCS7,
COMMD9, DUSP18, MPV17L2, BCL2, CDH23, ZMYND15, SHOC2, PDSS2, ATXN7L1, NIPA2, SLC25A18, CPEB4, TMEM50B, RMC1, METTL15, ACADSB, RNASEK-C17orf49, ERO1B, SMIM7, IDE, RNASEK, VMAC, SLC51A, TPST2, CSGALNACT2,
PIGX, OTUD1, SLC25A14, NRBF2, WDR41, PNCK, RAVER2, BEX3, C10orf88, SERPINF2, PIGH, RAB4B, TYSND1, USP31, RWDD2A, MARCHF8, TCP11L1, ADO, AKIP1, MIA-RAB4B, GCDH, SLC16A1-AS1, NEO1, RAG2, SLC25A16,
TAMALIN, NKD1, NUCB2, TCEAL9, IL16, WTIP, PHYH, GTF2IRD1P1, STARD5, ASRGL1, TMC3, XPNPEP1, EFL1, JAKMIP3, INPP5K, ATP6V0B, PJA1, PDE8B, VWCE, GRIN3A, OAF, STX7, LOC100130856, DENND10, RER1,
HPX, CALCOCO2, AGPAT3, AP3M1, IGDCC4, TSPAN33, TM9SF4, LOC642361, JAZF1, AQP6, BAHD1, FRA10AC1, RASA2, IFNGR2, DTNBP1, PNPLA2, ARMH4, ZSWIM8-AS1, PDZD8, NEURL1, NIPSNAP2, ABCB10, PEX7, ZFYVE9, TBC1D12,
ATP6V1B1, ZDHHC24, B4GALT4, NENF, LYRM9, ITGA9, FAHD2B, SOD2, FBXW4, LOC100653137, UBL3, RHCE, SPMIP4, CCNG1, TTYH2, FBXO6, HPS6, SNX11, COPG2, PIGZ, IL17RA, ZBED3-AS1, COL27A1, API5, STAG3L4,
SERAC1, PHF14, ARMH3, BORCS5, RIMOC1, PEX16, PAFAH1B1, EIF4EBP3, ZMAT3, BTG2, RHBDL3, H2BC8, SNX10, ASPHD2, SERGEF, SSR3, DNAJB9, YPEL2, ARHGEF11, CD82, GMPPA, SLC46A3, LOC100130219, C12orf75, EVL,
PNRC1, PDHX, MAPT, ERC1, TANGO2, ZNF275, MGC16142, SBF2-AS1, GSTM4, ZNF101, SSR4P1, SPECC1, BORCS7-ASMT, TMEM120A, NPIPA5, PEBP1, RAD52, LOC389765, SPSB2, UQCRFS1, YARS1, SPATS2, FRAT1, HPS5, TSGA13,
CREBL2, MKLN1-AS, HARBI1, ABCB8, KLHL29, FICD, EXOC8, MRPS16, ZBTB3, PPM1M, CDH26, HPS1, BTRC, ATG4D, MTG1, RAB11FIP2, NUDT19, KRIT1, CCSER2, NR1H3, ROBO3, FOXO4, CDR2, CYSTM1, LONRF1,
MAN2B1, ARHGEF40, B3GAT2, TCTN3, NCOA4, ID2-AS1, CCDC154, AFG1L, SESN1, PPARA, TTC17, PYROXD1, DNAJC28, TMEM254, SLC16A1, ABAT, PEX10, RPP38-DT, ELP4, SNAPC2, ABTB1, RCAN1, STX2, CD101, KCTD3,
ITPR2, ATF7IP, ARL15, NPL, COQ7, NDRG2, GOLT1B, CARHSP1, FAM53A, DNAJC24, TNFRSF19, CTNS, SLC25A28, TMEM183A, PPP3CB, KBTBD4, HAGH, ARL14EP, GLOD4, CFAP410, PTPMT1, AP2A2, LZTS3, MFAP3L, ANKHD1-EIF4EBP3,
RTN4RL2, ZNF487, HDGFL3, INAFM1, MIR4701, MSRA, BACH1, YIPF1, NDUFS3, RECQL, HOXB9, RBM3, H2BC7, BPGM, BACE2, PAX6, MT-TF, ANKHD1, SLC33A1, VPS37A, ZXDB, ERICH1, SMARCD3, DCHS1, DEGS1,
MISFA, JMJD1C-AS1, LRRC28, ARHGAP44, SAR1A, SEC63, IL10RB, CCDC13, MIR4685, TSPAN9, LCMT1, RABEP1, TFCP2L1, OSTM1, TMEM254-AS1, SNX3, PLCE1, OPRL1, LRP3, COPZ2, SLC26A2, BLOC1S3, CEBPA, CD4, MYPOP,
PPP4R4, REEP1, TMEM205, VMO1, KAT2B, LOC100506713, PTPN9, NADK, BET1L, SAP30L, MRPS22, SIRT3, KIAA1586, ACVR1B, TLCD5, IQGAP2, TMEM106B, PSMD13, COX11, CHST12, MYLK3, ZSWIM8, PTDSS2, HERC4, COX15,
LRRC37A4P, PPP2R5A, MBLAC1, P2RX6, SERP1, SLC7A8, CEP19, STAT5B, MAPK11, CDADC1, PNISR, TIMM23B, TMEM248, CNNM2, UROS, RAB18, MIEN1, SSPOP, MOB2, SNPH, COPG1, EPB41L2, NUS1, USP2, PSMA1,
BLTP3A, ETFA, LARGE1, SIRT2, FERRY3, AMOT, TOB1-AS1, PSD, RWDD1, CALCOCO1, CXCL16, SLC7A2, PNPLA8, TMEM240, HIPK3, PPIA, FAM171A2, TRIM68, CHRD, ANKH, DOK4, KXD1, TTC7B, UMAD1, TLE5,
IMMP1L, CIDEC, ZNF703, GTF3C3, EFCAB14-AS1, SERINC1, MAP3K7, RIMKLB, RNF185, CA12, DNAJB12, HOXB3, PACC1, SLC35E4, TIGAR, KCTD7, PELI2, ABCC6, NDUFA11, ASPRV1, ACAA2, AMBRA1, H3P6, FAM171A1, SPHAR,
CLCN7, CWF19L1, NDUFA9, PWP1, ARL8A, ITPK1, UBE2J1, MIR4743, GK5, BCAP29, HINT3, IQCE, MT-TV, IGF2BP1, SIRT1, CCZ1, SMPD2, MED26, MIR4680, MACROH2A2, IDI2, PSEN2, DYM, PDE3B, GTF2H1,
SCARNA17, MTCH2, ITGAX, SLC18A2, RETREG1, MAN2A2, FCHSD2, ADCK2, GCAT, HLA-DMB, LANCL2, EXT2, RRAGB, LOC283038, PPIL6, APIP, CEP57L1, TAF10, PPCS, MUC6, CDIPTOSP, SMO, PTPRCAP, HEBP1, MIPEP,
MPC1, FAM8A1, MIA3, QPRT, AMIGO1, CYB561D2, EIF3F, PLPPR3, COG5, GPR135, LRRC37A3, RABAC1, SLC25A42, AKAP8L, ZFYVE27, ZNF564, ANKMY2, SLC5A2, SUPV3L1, TNKS2, DDR2, CDC27, PHF21A, ANPEP, SAMTOR,
SMAD1, B4GALT7, CCT6B, LMOD1, TMEM9B, UQCR11, TTLL1, TMPRSS5, HSF2, MSH4, EIF4E3, NAGPA-AS1, ECH1, MTMR9, SNAP29, PODXL, LPCAT3, TMEM8B, WASHC2C, POU6F1, RGS16, SLC15A3, MTFR2, B4GALT2, SPOCK1,
LOC100289098, ALKBH6, FBXO3, ITGAM, CCDC159, LRP4-AS1, MCM9, ALAS1, MIR4742, ZDHHC11B, RHOG, PTP4A2, SLIT1, SLC39A13, MGAT3, SCARB1, CMAS, MIR497HG, PLEKHA1, RMND5B, RMND1, WDR11, MTMR7, SLC39A5, TXNRD3,
GNRH2, UBE2G1, CHRNE, DNASE1L2, NKAIN1, SGPP1, RHOU, PRELID3B, SYNGR1, KATNAL2, MESP1, FBH1, FBXO25, CCDC126, MMP24, INSR, RGS9BP, CCDC28A, MIR922, POLR2J, MAST3, CNN1, JAM3, CYB5D2, TBC1D23,
MTRF1L, LOC728613, GPAT2, SLC6A8, PKD1L3, ARMC2, RAB11B-AS1, PCSK6, LGALSL, FAM53B, WDR83, ADA, LOC390937, FAR2, ALKBH7, MAP2K2, ZNF414, WDSUB1, LOC100289495, MYO9B, R3HCC1L, CHCHD1, CMBL, SLC66A3, TIMM10B,
FH, TALDO1, TATDN3, ALOX12, ACP2, NAGPA, PLEKHA4, SIM2, KLHL27, MGAT5, FBXL9P, ANKS1B, RNF138P1, STAG3L2, TMEM242, TAMM41, LINC00339, C11orf58, GTF2IRD2P1, ZNF333, CPEB3, EML5, VDAC2, IFT52, TMEM86A,
R3HDM4, KATNA1, PIGN, ABI1, HACL1, ASIC3, FAHD2CP, FAM185A, SPTY2D1, STRADB, TMEM44, USP47, IPMK, POLR2J4, RAB11B, ZNF407-AS1, GDI2, TAS2R20, INCA1, PLXNA2, WHAMMP3, ECD, LOC100131655, FGD5, NDST2,
ARMC10, SYN1, CASS4, ASCC1, SLC25A34, PSMC3, TULP4, WBP11P1, WNT5B, TTC33, PRICKLE4, MUC3A, TNK2, TMEM160, PTGFRN, APBA3, NADSYN1, APBB3, MRPL34, FAM161B, IER3IP1, SLC60A2, LINC02693, ANAPC5, SYNRG,
GSTM1, ZRANB1, ZFHX2, PLIN5, FXN, PMS2, SCARF2, NANOS1, TIMM23, EBF4, TIPE1, TOB1, PCMT1, TSPAN14, SLC4A1, LOC100506679, EFNB1, SRI, GJC1, ZNF771, LRRC37B, FIG4, SNORD100, BACC1, PDCD4,
CCDC50, C18ORF21, TRIM72, ZNF70, DNAAF8, PPP1R2B, CDC42BPA, LMF1, DLD, PITPNA, CCDC73, MIR4695, TSPAN18, MINDY3, HS6ST1, PIAS4, BORCS8, CAMTA2, DERA, EEF1AKMT2, ATP1B3, CCDC162P, VTI1A, FLOT2, SERPINB9,
HKDC1, ANGEL2, BORCS8-MEF2B, NTPCR, EPG5, MSX1, TPK1, FDX2, GRN, MTMR12, SLC9A6, ATP6V0A1, PPIF, CLN3, MUC3B, KLF13, MALINC1, EXOSC1, CES3, GNAT2, SLC1A4, GLI1, MAD2L2, IPO13, ATP5MK,
SLC35C1, TMEM41B, MAP3K10, NPC1L1, ZSWIM4, NKIRAS1, SKA1, ARID3A, GRIK1, CREM, LOC439994, SNORD35B, NACAD, AIFM2, ADCK1, RABGEF1, MICU1, RP9P, TMEM253, NRL

Gene list: NCI-H358
